pathological gambling
Rattus norvegicus, Alliance of Genome Resources disease annotations

An impulse control disorder that involves the uncontrollable impulse to gamble, irrespective of the interference the behaviour has on the individual's life.

Identifier: DOID:12399
Synonyms: compulsive gambling; gambling; pathologic gambling
Parent terms: is a impulse control disorder
Evidence codes: IEA electronic annotation

Associated genes (3):
- Htr2a (5-hydroxytryptamine receptor 2A): implicated via orthology, IEA based on HTR2A (Hsa)
- Drd4 (dopamine receptor D4): implicated via orthology, IEA based on DRD4 (Hsa)
- Comt (catechol-O-methyltransferase): implicated via orthology, IEA based on COMT (Hsa)
